Organism: Homo sapiens
Source: singleCellBase
Tissue: Placentas

Markers, PMID 28830992 (4):
CD14, CD52, CD83, CD86

Cell type: Dendritic cells, Placentas
Papers: Integrative single-cell and cell-free plasma RNA transcriptomics elucidates placental cellular dynamics
